Organism: Saccharomyces cerevisiae S288C
Source: Gene Ontology annotations
Aspect: biological process
Evidence codes: IBA biological aspect of ancestor

Genes annotated directly: involved in, IBA (4):
- APC5 (anaphase promoting complex subunit 5)
- APC2 (anaphase promoting complex subunit 2)
- APC4 (anaphase promoting complex subunit 4)
- APC1 (anaphase promoting complex subunit 1)

GO term: protein K11-linked ubiquitination
A protein ubiquitination process in which ubiquitin monomers are attached to a protein, and then ubiquitin polymers are formed by linkages between lysine residues at position 11 of the ubiquitin monomers. K11-linked polyubiquitination targets the substrate protein for degradation. The anaphase-promoting complex promotes the degradation of mitotic regulators by assembling K11-linked polyubiquitin chains.
Identifier: GO:0070979
Parent terms: is a protein polyubiquitination
